Pan troglodytes foamy virus: curated Gene Ontology annotations
Source: UniProt-GOA
Evidence codes: EXP inferred from experiment; IDA direct assay; IMP mutant phenotype; IPI physical interaction; ISS sequence or structural similarity

protease binding (molecular function, GO:0002020)
- env (Envelope glycoprotein gp130): enables, IPI with UniProtKB:Q8TCT6 PMID:2313285; enables, IPI with UniProtKB:Q8TCT7 PMID:2313285

extracellular region (cellular component, GO:0005576)
- bet (Protein Bet): located in, ISS

host cell cytoplasm (cellular component, GO:0030430)
- bet: located in, ISS

host cell endoplasmic reticulum membrane (cellular component, GO:0044167)
- env: located in, IDA PMID:2313285; located in, EXP PMID:23132852

host cell nucleus (cellular component, GO:0042025)
- bet: located in, ISS
- gag (Gag polyprotein): part of, IDA PMID:22393357; part of, IDA PMID:21255441; part of, IMP PMID:21255441

host chromosome (cellular component, GO:0044383)
- gag: part of, IDA PMID:17530924
